Gene set: Partial deletion of Y
Species: Homo sapiens
Database: Enrichr library Rare Diseases AutoRIF ARCHS4 Predictions
Set type: genes associated with a disease
Resource: https://amp.pharm.mssm.edu/geneshot/

Genes (200):
SOCS3, DOCK4, PSAP, SLC43A2, CCL3, XXBAC-BPG116M5.17, PLAUR, ACOD1, RAB20, SERPINB2, TMEM51, TOM1, IL1A, CLDN23, SRC, DRAM1, RP11-443P15.2, CXCL16, FOLR2, ETV3, FNIP2, BCL10, IFNGR2, ADPRH, MSR1,
CXCL3, IER3, HS3ST3B1, IFIT3, TNS3, FLVCR2, PLA2G7, GK, C1QA, RNF144B, TLR2, SAMD12, RBM47, SOD2, CCL7, TNIP3, CLEC5A, OLR1, CD40, SUSD6, C1QC, APOC1, IL27, NR4A3, B4GALT1,
P2RX4, MSC, SLC7A11, APOL2, B3GNT5, RNF13, IFI30, SCPEP1, SLC2A6, SLC15A3, NINJ1, NFKBIE, TSLP, PFKFB3, AMPD3, ZNF267, FNDC3B, CFAP99, OASL, KYNU, CXCL8, TJP2, TNFSF9, SLAMF9, HNMT,
WTAP, SDC4, CFB, SGPP2, SLC41A2, GSDME, SLAMF7, GPR137B, SQOR, LILRB1, IL1B, FUCA1, PILRA, SLC31A1, P2RX7, RASL11A, ARHGEF10L, EHD1, NFE2L2, GPX2, ABTB2, KANK1, FPR3, CCR5, CD83,
INSIG1, SOCS1, DCUN1D3, TNFAIP2, TFF2, CTSB, SRXN1, AC013444.1, NPC2, OSGIN1, LILRB2, CD274, DUSP5, CD163, LILRB4, SPSB1, PTGR1, TICAM1, BCL2A1, OVOL2, ADORA2A, GLIS3, VNN1, CTSZ, CCRL2,
CXCL2, IFIH1, RNF19B, SPHK1, NIPAL4, CD68, TRAF1, NFKB1, KMO, IRAK2, B4GALT5, GM2A, PLEKHB2, ACSL4, RIT1, ICAM1, IL10, EMILIN2, LGMN, CTSL, DSE, LILRB5, ANXA5, CXCL1, NPC1,
AGR2, TNF, NRIP3, SIRPA, ASAH1, PTGIR, SLC7A7, ZMYND15, RAB7B, IL1RN, VSIG4, MMP19, FTL, MMP9, LAMP1, P2RY6, SIGLEC1, RASSF4, DNAJC3, CCL3L3, LHFPL2, GPR84, NR1H3, TMEM106A, RGL1,
ATP13A3, TNIP1, PTX3, CYP27B1, COXFA4L3, EPB41L3, ZC3H12A, C2, SPP1, CYP1B1, LRP12, C3AR1, LAP3, BROX, NEURL3, ABCA1, IL6, ZNRF2, RAPGEF2, ANXA4, LACTB, GCH1, CYP27A1, USP12, NFKB2
